Stage IA Lung Adenocarcinoma AJCC v7
Homo sapiens, DisGeNET, all sources

UMLS: C1336117
Class: Neoplastic Process

Score below 0.1, mostly text-mined (7):
ALK COL4A5 EGFR VIM PDPN SMUG1 SLC2A10
